Organism: Homo sapiens
Source: Harmonizome dataset GeneSigDB Published Gene Signatures
Set type: PubMedID
Association: gene-PubMedID associations by PubMedID of publication reporting gene signature
Measurement: association by data aggregation

Genes (20):
ANG ASF1A CELSR3 DR1 EED HOXC6 HOXD8 KPNA6 LAMA4 LYAR MTX3 NPDC1 PPP2R5C PTBP3 RARA RND1 TASOR2 TIMM22 UBE4B YY1

Gene set: 16467094-Table4
Study: PMID:16467094
Link: http://genesigdb.org/genesigdb/signaturedetail.jsp?signatureId=16467094-Table4
